primary ovarian insufficiency 17
Homo sapiens, Alliance of Genome Resources disease annotations

A primary ovarian insufficiency that is characterized by early cessation of menses after initial menarche, with small ovaries and uterus and that has material basis in homozygous mutation in the XRCC2 gene on chromosome 7q36.

Identifier: DOID:0080874
Synonyms: POF17; premature ovarian failure 17
Parent terms: is a primary ovarian insufficiency
Evidence codes: IAGP association of genotype and phenotype

Associated genes (1):
- XRCC2 (X-ray repair cross complementing 2): implicated, IAGP
